Methanosarcina acetivorans C2A: curated Gene Ontology annotations
Source: UniProt-GOA
Evidence codes: EXP inferred from experiment; IDA direct assay; IMP mutant phenotype; IPI physical interaction; ISS sequence or structural similarity

DNA repair (biological process, GO:0006281)
- MA_0462 (Hypoxanthine DNA glycosylase): involved in, IDA PMID:21642431

deoxyribonucleoside monophosphate catabolic process (biological process, GO:0009159)
- MA_0537 (Putative 2'-deoxynucleoside 5'-phosphate N-hydrolase 1): involved in, ISS

dolichyl diphosphate biosynthetic process (biological process, GO:0006489)
- uppS (Tritrans,polycis-undecaprenyl-diphosphate synthase (geranylgeranyl-diphosphate specific)): involved in, IDA PMID:28842490
- MA_4402 (Undecaprenyl diphosphate synthase): involved in, IDA PMID:28842490

post-translational protein modification (biological process, GO:0043687)
- MA_4551 ([Methyl coenzyme M reductase]-L-arginine C-5-methyltransferase): involved in, IDA PMID:29743535

pyrrolysine biosynthetic process (biological process, GO:0071524)
- pylB (3-methylornithine synthase): involved in, IMP PMID:17204561
- pylC (3-methyl-D-ornithine--L-lysine ligase): involved in, IMP PMID:17204561
- pylD (Pyrrolysine synthase): involved in, IMP PMID:17204561

cytoplasm (cellular component, GO:0005737)
- mcrA (Methyl-coenzyme M reductase subunit alpha): located in, ISS
- hdrB2 (Ferredoxin/F(420)H(2)-dependent CoB-CoM heterodisulfide reductase subunit B): located in, EXP PMID:28174314
- hdrC2 (Ferredoxin/F(420)H(2)-dependent CoB-CoM heterodisulfide reductase subunit C): located in, EXP PMID:28174314
- hdrA2 (Ferredoxin/F(420)H(2)-dependent CoB-CoM heterodisulfide reductase subunit A): located in, EXP PMID:28174314

plasma membrane (cellular component, GO:0005886)
- MA_2698 (Protein-S-isoprenylcysteine O-methyltransferase): located in, EXP PMID:22195972
- rnfG (Ion-translocating oxidoreductase complex subunit G): located in, EXP PMID:24836163
- rnfB (Ion-translocating oxidoreductase complex subunit B): located in, EXP PMID:24836163

proteasome core complex, alpha-subunit complex (cellular component, GO:0019773)
- psmA (Proteasome subunit alpha): part of, ISS

2-isopropylmalate synthase activity (molecular function, GO:0003852)
- leuA (Probable 2-isopropylmalate synthase): enables, ISS

4 iron, 4 sulfur cluster binding (molecular function, GO:0051539)
- pylB: enables, ISS

5-hydroxymethyl-dUMP N-hydrolase activity (molecular function, GO:0070694)
- MA_0537: enables, ISS

CoB--CoM heterodisulfide reductase activity (molecular function, GO:0051912)
- hdrE (Dihydromethanophenazine:CoB--CoM heterodisulfide reductase subunit E): enables, ISS
- hdrD (Dihydromethanophenazine:CoB--CoM heterodisulfide reductase subunit D): enables, ISS

L-malate dehydrogenase (NAD+) activity (molecular function, GO:0030060)
- mdh (Malate dehydrogenase): enables, ISS

arsenite methyltransferase activity (molecular function, GO:0030791)
- arsM (Arsenite methyltransferase): enables, EXP PMID:25295694

coenzyme-B sulfoethylthiotransferase activity (molecular function, GO:0050524)
- mcrA: enables, ISS

ditrans,polycis-polyprenyl diphosphate synthase [(2E,6E)-farnesyl diphosphate specific] activity (molecular function, GO:0045547)
- uppS: enables, IDA PMID:28842490
- MA_4402: enables, IDA PMID:28842490

homoaconitate hydratase activity (molecular function, GO:0004409)
- hacA (Probable methanogen homoaconitase large subunit): enables, ISS
- hacB1 (Methanogen homoaconitase small subunit 1): enables, ISS
- hacB2 (Methanogen homoaconitase small subunit 2): enables, ISS

homocitrate synthase activity (molecular function, GO:0004410)
- aksA (Homocitrate synthase AksA): enables, ISS

homoserine O-acetyltransferase activity (molecular function, GO:0004414)
- metXA (Homoserine O-acetyltransferase): enables, EXP PMID:28581482

hypoxanthine DNA N-glycosylase activity (molecular function, GO:0097507)
- MA_0462: enables, IDA PMID:21642431

identical protein binding (molecular function, GO:0042802)
- MA_4506 (Na-K-Cl cotransporter): enables, IPI with UniProtKB:Q8THK8 PMID:19368887
- MA_0829 (Major S-layer protein): enables, IPI with UniProtKB:Q8TSG7 PMID:22753492

protein binding (molecular function, GO:0005515)
- MA_0282 (Sulfate/molybdate ABC transporter, ATP-binding protein): enables, IPI with UniProtKB:Q8TTZ4 PMID:18511655
- MA_0281 (ABC transmembrane type-1 domain-containing protein): enables, IPI with UniProtKB:Q8TTZ3 PMID:18511655

protein-arginine C-methyltransferase activity (molecular function, GO:0035244)
- MA_4551: enables, IDA PMID:29743535

sulfopyruvate decarboxylase activity (molecular function, GO:0050545)
- comDE (Sulfopyruvate decarboxylase): enables, EXP PMID:19761441

transferase activity, transferring alkyl or aryl (other than methyl) groups (molecular function, GO:0016765)
- pylB: enables, IDA PMID:21455182
